Gene list: abnormal circulating enzyme level
Species: Mus musculus (genes given as human orthologs)
Database: Harmonizome dataset MPO Gene-Phenotype Associations
Description: aberrant concentration in the blood of any of the proteins that act as catalysts for biological reactions (Mammalian Phenotype Ontology, MP_0001570)
Link: http://www.informatics.jax.org/searches/Phat.cgi?id=MP:0001570
Set type: phenotype
Association: gene-phenotype associations from phenotyping studies of knockout mice
Measurement: association by various assays depending on phenotype

Genes (305):
PER2, XBP1, NPR1, SEPTIN8, PDE6B, EYA4, MRAP2, SLC40A1, EGR1, APOE, CCR2, FAM20C, CHD7, MTSS1, UMOD, RBFOX3, FCMR, FAH, SECISBP2, MYD88, FFAR4, WNK4, CDH23, ACOX1, HMOX1,
MTMR3, GJA5, LDLR, IGHMBP2, AKAP9, B4GALNT3, DYSF, ENTPD5, WHRN, REN, SLC16A1, RAB5C, UBE3B, LMNA, DYNLL1, ZDHHC13, MC4R, MST1R, PRF1, SLC16A2, TCEAL5, NR0B2, PITX3, GALNT3, CYBA,
TRIM27, GNMT, IL22, GCLM, AGT, CGAS, CLEC4G, DAAM2, LRRK1, ACSL4, PEDS1, AMACR, PI4K2A, ALDH2, MIB2, FPGS, BCR, ZBTB20, GSTA4, ANKH, AP3S2, PDE10A, VAMP8, IDUA, ITGB5,
FHL1, CELSR1, C3, PILRA, NT5E, LIF, PROX1, SLCO1B3, LDHA, HPS1, KISS1R, STX11, HPN, BBS5, NDUFS3, EPB41, CISD2, RETREG3, ATP5IF1, SLC38A10, AHCYL1, SLC4A5, A2M, USP3, ITGA7,
IL6R, BCO1, SLC25A21, RHBDD3, LTBP1, SUCO, KPNA1, INHBB, ABCB4, H6PD, GNA11, IFT88, MAPRE3, XYLB, ANK1, PLEKHM2, TGFB1, SLC25A4, THRB, LARGE1, COL4A1, SEMA5B, CBX6, TLR2, SYTL1,
SLC20A2, SOD2, BTK, GALC, NAGA, ST18, CTH, PRKCZ, NSUN2, UNC93B1, SGCG, NCOA1, JAK1, EPB41L5, COL18A1, HADHA, SRXN1, ATP8B1, LRIG1, FBXO11, PEX3, HNRNPD, CHRNA9, PHF20, SLC5A10,
RRM2B, WDR37, SLC1A7, DNAJC19, GRIN2D, HNF1A, TLR4, NUCB2, YDJC, DMD, MYOZ1, RELB, G0S2, RNF7, NR3C2, TWF1, OSTM1, TBC1D10A, CYP11B2, GGA1, TRAFD1, ELMOD1, CYP11B1, FOXN1, HDGFL2,
KCTD15, MYO6, TNFRSF1A, DNM1L, DLG4, ARRB2, ACE, ABCC2, FBXL3, DEGS1, IL10, PAFAH2, IQGAP2, MYO7A, USH1C, CREB3L1, RPRD1B, AGL, PHYH, STAT6, CLCN7, NR1H3, HBP1, BMAL1, MYSM1,
LZTR1, TCF7, FECH, GGA3, VDR, TNFAIP1, COL1A1, AGO1, MYBPC3, OAT, GFM1, MDK, RIC1, ZNF175, CRH, NR1H4, C5AR2, WTAP, NOS2, AGTR1, MIR122, GNPTAB, SGCA, EIF2B5, STC2,
GPRC5C, PTN, ELK4, NFE2L2, LYPD3, GHR, PCMT1, DBN1, MGAT4B, SYNC, ASGR1, WWOX, FAIM, NCOA5, CNMD, CEBPA, TRPC3, DDX27, NOS3, CYP27B1, NFKB1, DDOST, OMA1, NR2C2, XDH,
USP1, IL27RA, PITPNA, BPNT1, ALPL, NCOR2, CYP1A1, ANKRD11, CNN1, SIK3, GLMP, RDX, DUSP1, SLC26A1, BHMT, CD28, MTA2, CD33, LOC102723475, FGF23, MYH11, CAV3, SCIMP, AP2A2, SLC34A1,
NPR3, MPV17, SLC12A1, RAB27A, WDR47, FASLG, GIMAP6, NCF1, ASL, FKRP, PPARG, PHEX, PIK3C2A, ELN, SGCD, VAV3, SUCNR1, UACA, RUVBL1, ELMO1, TMBIM1, TNIK, VAV2, CAPN3, ZMPSTE24,
RXFP2, MAPK1, CIAO2A, IRF1, SLC4A4
